Disease: Pulmonary Fibrosis - from Asbestos Exposure
Species: Homo sapiens
Database: DisGeNET, curated associations
UMLS: C2930617
Class: Disease or Syndrome

Associated genes (14):
- ARG1 (arginase 1): score 0.30; CTD; 1 papers
- DDIT3 (DNA damage inducible transcript 3): score 0.30; CTD; 1 papers
- CFD (complement factor D): score 0.30; CTD; 1 papers
- GSTT1 (glutathione S-transferase theta 1): score 0.30; CTD; 1 papers
- HSPA5 (heat shock protein family A (Hsp70) member 5): score 0.30; CTD; 1 papers
- NOS2 (nitric oxide synthase 2): score 0.30; CTD; 1 papers
- PRDX1 (peroxiredoxin 1): score 0.30; CTD; 1 papers
- SERPINA1 (serpin family A member 1): score 0.30; CTD; 1 papers
- SPP1 (secreted phosphoprotein 1): score 0.30; CTD; 2 papers
- PRDX2 (peroxiredoxin 2): score 0.30; CTD; 1 papers
- TNF (tumor necrosis factor): score 0.30; CTD; 1 papers
- TPM4 (tropomyosin 4): score 0.30; CTD; 1 papers
- ATF6 (activating transcription factor 6): score 0.30; CTD; 1 papers
- NLRP3 (NLR family pyrin domain containing 3): score 0.30; CTD; 1 papers
